Organism: Homo sapiens
Source: miEAA, GO Annotations indirect mature

microRNAs (6):
- hsa-miR-124-3p
- hsa-miR-196b-5p
- hsa-miR-320a-3p
- hsa-miR-34a-5p
- hsa-miR-877-3p
- hsa-miR-92a-3p

microRNA set: ursodeoxycholate 7-beta-dehydrogenase (NAD+) activity (GO:0106283)
